# GO0006413 translational initiation

Organism: Homo sapiens
Source: miEAA, miRWalk GO mature

microRNAs (177):
hsa-let-7a-5p, hsa-let-7b-5p, hsa-let-7c, hsa-let-7c-5p, hsa-let-7d-5p, hsa-let-7e-5p, hsa-let-7f-5p, hsa-let-7g-5p, hsa-miR-1-3p, hsa-miR-100-5p, hsa-miR-106a-5p, hsa-miR-106b-3p, hsa-miR-106b-5p, hsa-miR-107, hsa-miR-10a-5p, hsa-miR-10b-5p, hsa-miR-1180-3p, hsa-miR-1226-3p, hsa-miR-1227-3p, hsa-miR-1228-3p, hsa-miR-1229-3p, hsa-miR-1237-3p, hsa-miR-124-3p, hsa-miR-1247-5p, hsa-miR-1250-5p,
hsa-miR-125a-5p, hsa-miR-125b-5p, hsa-miR-1260b, hsa-miR-128-3p, hsa-miR-1295a, hsa-miR-1296-5p, hsa-miR-1301-3p, hsa-miR-1303, hsa-miR-1307-3p, hsa-miR-130b-5p, hsa-miR-132-3p, hsa-miR-139-5p, hsa-miR-140-3p, hsa-miR-141-3p, hsa-miR-145-5p, hsa-miR-148a-3p, hsa-miR-149-5p, hsa-miR-151a-3p, hsa-miR-155-5p, hsa-miR-15b-5p, hsa-miR-16-5p, hsa-miR-17-3p, hsa-miR-17-5p, hsa-miR-181a-5p, hsa-miR-181b-5p,
hsa-miR-181d-5p, hsa-miR-182-3p, hsa-miR-182-5p, hsa-miR-183-5p, hsa-miR-185-5p, hsa-miR-186-5p, hsa-miR-18a-3p, hsa-miR-18a-5p, hsa-miR-191-5p, hsa-miR-1914-5p, hsa-miR-1915-5p, hsa-miR-192-5p, hsa-miR-193a-5p, hsa-miR-193b-3p, hsa-miR-193b-5p, hsa-miR-195-5p, hsa-miR-196a-3p, hsa-miR-196a-5p, hsa-miR-196b-3p, hsa-miR-197-3p, hsa-miR-19b-3p, hsa-miR-204-5p, hsa-miR-20a-3p, hsa-miR-20a-5p, hsa-miR-21-5p,
hsa-miR-215-5p, hsa-miR-218-5p, hsa-miR-22-3p, hsa-miR-22-5p, hsa-miR-221-3p, hsa-miR-221-5p, hsa-miR-222-3p, hsa-miR-23a-3p, hsa-miR-23b-3p, hsa-miR-23b-5p, hsa-miR-24-3p, hsa-miR-25-3p, hsa-miR-25-5p, hsa-miR-26a-5p, hsa-miR-26b-5p, hsa-miR-27a-3p, hsa-miR-27b-3p, hsa-miR-296-3p, hsa-miR-29a-3p, hsa-miR-29b-3p, hsa-miR-301a-3p, hsa-miR-30a-3p, hsa-miR-30a-5p, hsa-miR-30b-5p, hsa-miR-30c-5p,
hsa-miR-30d-5p, hsa-miR-30e-3p, hsa-miR-30e-5p, hsa-miR-31-5p, hsa-miR-3176, hsa-miR-3188, hsa-miR-32-5p, hsa-miR-3200-3p, hsa-miR-320a-3p, hsa-miR-320b, hsa-miR-320c, hsa-miR-324-3p, hsa-miR-324-5p, hsa-miR-328-3p, hsa-miR-330-3p, hsa-miR-330-5p, hsa-miR-331-3p, hsa-miR-339-3p, hsa-miR-33a-5p, hsa-miR-340-3p, hsa-miR-342-3p, hsa-miR-342-5p, hsa-miR-345-5p, hsa-miR-346, hsa-miR-34a-5p,
hsa-miR-3605-3p, hsa-miR-361-3p, hsa-miR-361-5p, hsa-miR-3615, hsa-miR-363-3p, hsa-miR-375-3p, hsa-miR-376a-3p, hsa-miR-378a-3p, hsa-miR-378a-5p, hsa-miR-378c, hsa-miR-3943, hsa-miR-421, hsa-miR-422a, hsa-miR-423-3p, hsa-miR-423-5p, hsa-miR-425-5p, hsa-miR-454-3p, hsa-miR-455-3p, hsa-miR-484, hsa-miR-501-5p, hsa-miR-502-3p, hsa-miR-503-5p, hsa-miR-504-5p, hsa-miR-505-3p, hsa-miR-505-5p,
hsa-miR-532-3p, hsa-miR-576-5p, hsa-miR-615-3p, hsa-miR-636, hsa-miR-652-3p, hsa-miR-671-5p, hsa-miR-7-5p, hsa-miR-744-5p, hsa-miR-760, hsa-miR-766-3p, hsa-miR-769-3p, hsa-miR-769-5p, hsa-miR-877-3p, hsa-miR-877-5p, hsa-miR-92a-1-5p, hsa-miR-92a-3p, hsa-miR-92b-3p, hsa-miR-93-3p, hsa-miR-93-5p, hsa-miR-935, hsa-miR-940, hsa-miR-941, hsa-miR-96-5p, hsa-miR-98-5p, hsa-miR-99a-5p,
hsa-miR-99b-3p, hsa-miR-99b-5p
